post-vent vasculature
Danio rerio, ZFIN single-gene phenotypes, by affected structure or process

Is an interconnected tubular multi-tissue structure that contains fluid that is actively transported around the post-vent region. This is frequently referred to as tail vasculature in the zebrafish community.

Identifier: ZFA:0005037
Parent terms: is a anatomical entity; is a vasculature; part of post-vent region
Child terms with annotated genes: caudal artery (16); caudal vein (39); posterior caudal vein (5); intersegmental vessel (363); dorsal longitudinal anastomotic vessel (116); parachordal vessel (33)
Aspect: zebrafish anatomy
Further genes annotated only to more specific terms: 389

Genes whose perturbation gives this phenotype (21):
- bmper (BMP binding endothelial regulator): (morphology) zf531Tg + MO3-bmper ZDB-PUB-070711-43; (morphology) zf531Tg + MO4-bmper ZDB-PUB-070711-43
- cav1 (caveolin 1): (spatial pattern) y1Tg + MO1-cav1 ZDB-PUB-061227-25
- cfap20 (cilia and flagella associated protein 20): (swollen) WT + MO1-cfap20 ZDB-PUB-170525-9
- dab2 (DAB adaptor protein 2): (vasculature development decreased process quality) ia5Tg/+; zn1Tg/+ + CRISPR1-dab2 ZDB-PUB-160113-5
- ephb4a (eph receptor B4a): (increased amount) y1Tg + MO2-ephb4a ZDB-PUB-180616-10; (fused with post-vent vasculature) y1Tg + MO2-ephb4a ZDB-PUB-180616-10; (malformed) sd2Tg; y1Tg + MO3-ephb4a ZDB-PUB-140520-6; 3 more
- igf2a (insulin like growth factor 2a): (increased accumulation blood) AB + MO1-igf2a ZDB-PUB-090921-16
- igf2b (insulin like growth factor 2b): (increased accumulation blood) AB + MO3-igf2b ZDB-PUB-090921-16
- krit1 (KRIT1 ankyrin repeat containing): (morphology) s843Tg + MO1-krit1 ZDB-PUB-140706-14
- mep1a.2 (meprin A, alpha (PABA peptide hydrolase), tandem duplicate 2): (postero-ventral region increased accumulation nucleate erythrocyte) WT + MO1-mep1a.2 ZDB-PUB-100126-17
- npnta (nephronectin a): (truncated) y1Tg + MO2-npnta (AB) ZDB-PUB-250124-3
- nr2f2 (nuclear receptor subfamily 2, group F, member 2): (structure) y1Tg + MO1-nr2f2 ZDB-PUB-110613-5
- ppox (protoporphyrinogen oxidase): (autofluorescence) ppox<t23572/t23572> (TU) ZDB-PUB-080616-23
- rasa1a (RAS p21 protein activator (GTPase activating protein) 1a): (malformed) y1Tg + MO1-rasa1a ZDB-PUB-140520-6
- rnf213a (ring finger protein 213a): (increased branchiness) y1Tg + MO3-rnf213a + MO4-rnf213a ZDB-PUB-110803-33; (increased branchiness) y1Tg + MO1-rnf213a + MO2-rnf213a ZDB-PUB-110803-33
- sel1l (SEL1L adaptor subunit of SYVN1 ubiquitin ligase): (hemorrhagic) s843Tg; sd2Tg + MO2-sel1l ZDB-PUB-171208-7
- sulf1 (sulfatase 1): (morphology) WT + MO4-sulf1 ZDB-PUB-190821-4; (blood circulation disrupted) sd2Tg + MO3-sulf1 ZDB-PUB-130904-17
- sulf2a (sulfatase 2a): (morphology) WT + MO2-sulf2a ZDB-PUB-190821-4
- sulf2b (sulfatase 2b): (morphology) WT + MO1-sulf2b ZDB-PUB-190821-4
- tal1 (T-cell acute lymphocytic leukemia 1): (decreased size) tal1<t21384/t21384>; y1Tg ZDB-PUB-070828-1
- tnnt2a (troponin T type 2a (cardiac)): (morphology) s843Tg + MO1-tnnt2a ZDB-PUB-140706-14
- vegfaa (vascular endothelial growth factor Aa): (blood plasma decreased amount) lri500Tg; zf2134Tg + MO10-vegfaa ZDB-PUB-180228-4; (intersegmental vessel morphology) lri500Tg; zf2134Tg + MO10-vegfaa ZDB-PUB-180228-4; (morphology) lri500Tg; zf2134Tg + MO10-vegfaa ZDB-PUB-180228-4; 1 more
